# basophil homeostasis

Organism: Mus musculus
Source: Gene Ontology annotations
Aspect: biological process
Evidence codes: ISO sequence orthology

The process of regulating the proliferation and elimination of basophils such that the total number of basophils within a whole or part of an organism is stable over time in the absence of an outside stimulus.

Genes annotated directly (1):
- Mpl (Mpl proto-oncogene, thrombopoietin receptor): involved in, ISO

Identifier: GO:1990960
Synonyms: basophilic leucocyte homeostasis
Parent terms: is a leukocyte homeostasis; is a myeloid cell homeostasis
